glycolytic process
Escherichia coli K-12, Gene Ontology annotations

The chemical reactions and pathways resulting in the breakdown of a carbohydrate into pyruvate, with the concomitant production of a small amount of ATP and the reduction of NAD(P) to NAD(P)H. Glycolysis begins with the metabolism of a carbohydrate to generate products that can enter the pathway and ends with the production of pyruvate. Pyruvate may be converted to acetyl-coenzyme A, ethanol, lactate, or other small molecules.

Identifier: GO:0006096
Parent terms: is a pyruvate metabolic process; is a generation of precursor metabolites and energy; is a carbohydrate catabolic process; is a pyridine nucleotide catabolic process; is a ADP catabolic process; is a ATP metabolic process; is a nicotinamide nucleotide metabolic process; part of aerobic respiration
Child terms with annotated genes: glycolytic process through fructose-6-phosphate (3)
Aspect: biological process
Evidence codes: EXP inferred from experiment; IBA biological aspect of ancestor; IDA direct assay; IEA electronic annotation; IMP mutant phenotype

Genes annotated directly (15):
- pgi (glucose-6-phosphate isomerase): acts upstream of or within, IMP PMID:5337843 | involved in, IEA; IBA
- gapA (glyceraldehyde-3-phosphate dehydrogenase A): acts upstream of or within, IMP PMID:9260967 | involved in, IEA
- pfkB (6-phosphofructokinase 2): acts upstream of or within, IMP PMID:125264 | involved in, IEA
- pgk (phosphoglycerate kinase): acts upstream of or within, IMP PMID:4595969; IDA PMID:4932978 | involved in, IEA; IBA
- tpiA (triose-phosphate isomerase): acts upstream of or within, IMP PMID:11947134 | involved in, IEA; IBA
- ytjC (putative phosphatase): involved in, IEA
- pykF (pyruvate kinase 1): acts upstream of or within, EXP PMID:7559366 | involved in, IEA; IBA
- glk (glucokinase): acts upstream of or within, EXP PMID:1097393 | involved in, IEA
- mdh (malate dehydrogenase): acts upstream of or within, IDA PMID:2993232
- pfkA (6-phosphofructokinase 1): acts upstream of or within, IDA PMID:15237399 | involved in, IMP PMID:177406; IEA
- gpmM (2,3-bisphosphoglycerate-independent phosphoglycerate mutase): involved in, IEA
- gpmA (2,3-bisphosphoglycerate-dependent phosphoglycerate mutase): involved in, IEA
- eno (enolase): acts upstream of or within, IMP PMID:410789 | involved in, IEA; IBA
- pykA (pyruvate kinase 2): acts upstream of or within, EXP PMID:7559366 | involved in, IEA; IBA
- fbaA (fructose-bisphosphate aldolase class II): acts upstream of or within, IMP PMID:16562136 | involved in, IEA; IBA
